AKNA (AT-hook transcription factor)
Homo sapiens, ChEA3 tissue library, fibroblast

Content: genes co-expressed with the factor in samples of this tissue

Co-expressed genes (300):
RILPL2, DRAXIN, USHBP1, SLC4A5, GOLGA6L22, SHISAL2A, AC010886.2, GALR1, IL40, MAK, CPAMD8, RPS3AP40, CTB-1048E9.7, AIM2, ANOS2P, PXYLP1, CEP250, ATP1A2, WDR17, DIP2A, ADGRG4, FCRL1, RP11-713H12.1, ACACB, C8orf74,
DSTYK, PNPLA1, IFNLR1, DNAAF6, AC009961.2, RPS6KA3, FTLP10, TLCD2, GSDMA, GYG2, TEX13C, FLCN, ZBTB8A, CHRNA7, MED15P9, NFAM1, ADM2, IL2RA, RP11-555K12.1, CCDC158, CLCN2, DNHD1, ZNF583, AUTS2, TRIT1,
RPL23AP21, RP11-7G12.1, RPL7P41, GLB1L2, DOC2B, PRDM5, ZNF554, PRR13P5, SLC44A3-AS1, TMPRSS2, DRC7, TINCR, RTN3P1, MCCC2, ATP6V0A2, NPIPA2, AC016691.2, CATSPERB, PDE4C, ZNF506, AC007969.5, SPACA6, SCML4, HUNK, LUC7L,
SEPTIN12, RP11-390M11.1, MACROH2A1, GNAL, AMD1P4, RDH13, NIFKP4, AL354828.1, GTF2IP11, TPT1P6, MRPS17P1, CARF, KIF6, RP11-425L10.1, ANKRD36BP2, TRMT9B, MAPK13, VMAC, ZNF721, OTUD7B, LRP2, UNC13C, PROSER3, WHAMM, RTBDN,
NPFFR1, SLC29A4, RNASEK-C17orf49, BARX2, LY9, PEX26, ASPSCR1, LRG1, DNAJC5G, MMP23B, DCDC1, ZNF670-ZNF695, CRX, HMGB1P8, ASPA, TCEANC, DNAH17, NFATC3, ACSF3, TRIM56, SYNE4, DAPK2, INPP5B, SPATA21, PCDHB1,
IGSF6, KLF2P4, LRRC57, KCNB1, CLK4, DNAJC7, KLRD1, MRPS33, PLA2R1, B3GNT4, LINC02210, PRLHR, FAR2P3, SLC28A2, THRB, TMEM134, CCDC30, CTSLP2, SAMD5, SLC16A10, EPC1, CA6, DNAH3, STARD9, WHAMMP2,
TLCD3B, SULT1C4, RP11-10O17.1, STAP2, TTLL3, HIF3A, ITGAD, SNX31, SHISA9, XPNPEP3, ALPK1, UBTFL9, CNR2, ABC7-42418200C9.1, MAP3K12, MGAT4C, TMEM91, RSU1P2, ZKSCAN3, MORN3, ITK, ZBTB8B, CCR4, TCAF2, GTF2IRD2,
ITIH5, RNF216, ZNF276, IGHVII-20-3, SLC12A9, SACK1F, NCR1, PPIL6, MEIS2, OVOS2P, ANKS3, FAR2P2, RP11-307A17.2, GLI3, FAM221A, RP11-288H12.3, PEAK3, NEIL1, DHODH, MISO1, TM4SF19, CCDC122, KLK11, CROCC, ZNF844,
RP11-331G2.6, GRIN2B, HSP90AB7P, SZT2, SRPK3, MAGI1, TAS1R3, JMJD7-PLA2G4B, SLC36A3, APOL6, AC083899.1, EMC3-AS1, ADGRF1, IQCN, C4orf36, ST3GAL2, SEMA4C, SETD4, SLC27A5, TMEM231, RHD, PSPN, FN3K, RGS12, NUGGC,
MTND5P10, GAPDHP66, SENP2, OGFOD3, DENND5B, SLC24A4, CDH7, LINC02898, RPS6KA5, SRGAP1, SAG, PTGIR, MTCO1P22, KIAA1217, SPN, CCR6, LRRC36, CPM, ZNF556, ORAI2, PKD1P6, TMT1A, MAPKBP1, GABPB2, AHDC1,
ZNF891, ZNF687, GRIP2, CIITA, CTC-454I21.3, MPZL3, C6orf132, PTK6, NPIPA1, SLC25A34, PTCHD1, AIRE, PDPR, MTATP6P27, GIGYF1, INSYN1, SLC27A1, KB-1980E6.2, SPESP1, MYL10, GNPTG, RP11-548H18.2, RP11-617J18.1, A2ML1, ZNF785,
ASGR1, ZNF793, TERB1, SUN2, ERCC4, ZNF578, RND1, HERC2P9, ZNF737, XKR4, TTC7B, NWD1, SCAI, HVCN1, MARVELD3, NFATC4, EXOSC6, TSSC2, GMFG, CYP4F3, DGKH, UPF3AP3, SPACA9, RAB29, EHMT1
